sclerotome development (GO:0061056)
Homo sapiens, miEAA, GO Annotations indirect mature

microRNAs (2):
- hsa-miR-218-5p
- hsa-miR-29a-3p
